Chronic leukemia (category)
Homo sapiens, DisGeNET, all sources

UMLS: C1279296
Class: Neoplastic Process

Score 0.1 to 0.3 (2):
WAS, WIPF1

Score below 0.1, mostly text-mined (30):
BCR, ABL1, ATM, CDKN2A, ETV6, PTK2B, HMMR, IL10, IRF5, JAK2, MYC, ABCB1, ABCB4, PSMB6, PTPN6, RELA, SYT1, TNF, TNR, YY1, TCL1A, NR0B2, TCL1B, TBC1D9, PRAME,
DLL1, GORASP1, WNK1, MIR34A, H3P10
